Organism: Mus musculus
Source: miEAA, miRTarBase mature

microRNAs (1):
- mmu-miR-362-5p

microRNA set: 2310014L17Rik
